# CREB3L3 (cAMP responsive element binding protein 3 like 3)

Organism: Homo sapiens
Source: ChEA3 tissue library, cervix
Content: genes co-expressed with the factor in samples of this tissue

Co-expressed genes (300):
CACNG6, PTPRR, APOC3, EPS8L3, CLIC5, CCDC187, ITGA5, COL4A6, GRK5, MUC13, IRGC, ZNF395, FAHD2P1, NXPE2, RP11-799D4.1, FOXF2, ANGPTL4, RHOF, FOLR1, MEGF6, SLC6A7, C13orf42, RP11-565P22.6, AKAP12, PTPRH,
RHPN2, FOXC1, PRSS41, CA9, GPRC5A, RPS28P7, MT4, BANF1P2, NTS, TNFRSF1A, WFIKKN1, ENO2, KRT16P1, HHLA1, ARAF, RNF208, EGLN3, ARID3C, RP11-415I12.2, KIAA0319, BMP6, APEX2, GRB10, ODAM, SERPINF2,
IZUMO4, C11orf86, SRMS, NUS1P1, SEZ6L2, PPP1R3G, RHOT1P1, RP11-277P12.6, HLA-U, EVPLL, RP11-298A10.2, CYP1A1, GARIN5A, PAQR5, FXYD4, PRSS36, PRSS33, PTK6, PSCA, NDRG1, KDM3A, SOWAHC, TMEM221, BNIP5, CYSRT1,
TSPAN8, AC018641.7, SYDE1, ALX1, C1orf226, UBASH3A, GNMT, TUBB4BP7, ARRDC2, RPS2P5, LOXL2, AC004057.1, TMEM164, TMEM47, LINC01556, FA2H, TBC1D3C, SLC44A3-AS1, ABTB1, GRB7, AC005943.2, ADM, CCDC110, CLU, RP11-515E23.1,
CCN5, PRKAR1B, HSPD1P16, PIM1, ELF3, GKN1, NOL3, CALB1, C8orf58, TSC22D4, MATK, UROC1, PPFIA4, IL33R, PHKA1, RP4-800G7.1, EEF2, HCG4B, RP11-242D8.3, ABCG1, SNX33, RCOR2, CFB, PLEKHA6, S1PR4,
RP11-393K19.1, VIP, REN, MYO1G, PLIN2, MMP23B, TRIM29, MPZL2, ALDOA, TRIM10, SOX13, RPS2, SMOX, RP13-254B10.1, OSBP2, HGD, OPTC, AC093106.4, DEPDC7, AKAP4, GATA2, TMPRSS3, TRIM15, LY6K, RP11-572P18.1,
HPS3, FZD10, AL109927.1, KLK1, BORCS8-MEF2B, ABHD17C, CD55, NFKBIL1, PRSS21, ZFPL1, MSLN, PLIN3, RNF224, IL22RA1, WIZ, PLP2, KRT8P26, CDCA7L, PHETA1, PSMD4P1, TMED10P2, FNDC11, OCRL, GAGE12B, ZNF672,
GABRP, RASGEF1C, PGLS, IER3, WFDC10B, MXI1, GAPDH, KLRK1, RP11-809H16.3, TNNT1, HK2, MYO1A, RELA, PRR14, BTBD2, MISP, STXBP2, IGFBP3, CCDC120, ELK1, MED12, SYVN1, ZNF768, SLC27A3, C3,
AC092384.1, PDIA3P2, CYP2W1, NRG4, SPINDOC, SBK3, CYP2S1, EEFSEC, HOXC10, CPNE9, PATL1, ANKRD24, UBQLN4, BMS1P11, MCRIP2P1, SLC38A5, NDST4, NBPF4, RPS4XP3, ACE2, RARA, AC005154.8, AC007326.9, SLC34A3, BCHE,
SCAMP2, MB, KCNE4, RIN1, TPSP2, EFL1, PRKCG, LRRK1, RAB40C, RP11-599J14.2, ATG13, PDE2A, LUZP6, RP5-1087E8.2, PGK1, SH3KBP1, SEMA3B, RAC1, TFR2, SEMA4B, MYO15B, CTD-2135J3.4, ZNF358, ADAMTS7P3, RP11-537E18.1,
TSPAN15, INTS4P2, SLC5A10, BAIAP3, PPP6R1, STXBP6, LIPM, FCHO1, RPS3, RHAG, RPL23AP42, OTUD5, AC090505.5, SCNN1D, SLC16A8, LMO7, CST2, CLDN9, GAGE2E, FTH1P15, ALOX15B, RPS4X, PPP1R3C, ZNF385A, ASPDH,
SERPINB6, NLRX1, CREG2, ABCC8, RP11-274B21.4, RPL4, KRT8P43, ANKRD34A, WIPI2, IFITM10, AC006449.1, AC006449.2, LRP5, C10orf90, CTD-2318O12.1, AC006548.19, RPL13P12, RP11-435I10.3, KB-1027C11.4, SAMD1, TEKTIP1, TCF3, S100A16, PIGT, MTCL1P1
